Organism: Mus musculus
Source: miEAA, GO Annotations indirect mature

microRNAs (220):
mmu-miR-346-3p mmu-miR-466a-5p mmu-miR-1b-5p mmu-miR-374b-5p mmu-miR-297b-3p mmu-miR-669a-3p mmu-miR-18a-5p mmu-miR-23b-3p mmu-miR-196a-5p mmu-miR-466e-5p mmu-miR-129-1-3p mmu-miR-30e-5p mmu-miR-25-3p mmu-miR-380-3p mmu-miR-26a-5p mmu-miR-101b-3p mmu-miR-146a-3p mmu-let-7c-5p mmu-miR-511-3p mmu-miR-451a mmu-miR-741-3p mmu-miR-1198-5p mmu-miR-876-5p mmu-miR-466h-5p mmu-miR-329-3p
mmu-miR-101a-3p mmu-miR-155-5p mmu-miR-126a-5p mmu-miR-148a-3p mmu-miR-5126 mmu-miR-466e-3p mmu-miR-381-3p mmu-miR-466l-3p mmu-miR-669m-5p mmu-miR-224-5p mmu-miR-150-5p mmu-miR-703 mmu-miR-199a-5p mmu-miR-208a-3p mmu-miR-466l-5p mmu-miR-467g mmu-miR-743a-3p mmu-miR-669a-3-3p mmu-miR-425-5p mmu-miR-466m-3p mmu-miR-1894-5p mmu-miR-3473d mmu-let-7e-5p mmu-miR-34a-5p mmu-miR-216b-5p
mmu-miR-290a-5p mmu-miR-1912-3p mmu-miR-466f-3p mmu-miR-182-5p mmu-miR-125b-5p mmu-miR-539-3p mmu-miR-497b mmu-miR-340-5p mmu-miR-106a-5p mmu-miR-568 mmu-miR-185-5p mmu-miR-19b-3p mmu-miR-541-5p mmu-miR-881-3p mmu-miR-214-3p mmu-miR-362-3p mmu-miR-692 mmu-miR-1896 mmu-miR-590-3p mmu-miR-186-5p mmu-miR-338-3p mmu-miR-501-5p mmu-miR-5125 mmu-miR-208b-3p mmu-miR-712-5p
mmu-miR-130a-3p mmu-miR-133a-3p mmu-miR-466q mmu-miR-297a-5p mmu-miR-27b-3p mmu-miR-125b-2-3p mmu-miR-1941-3p mmu-miR-320-3p mmu-miR-3971 mmu-miR-466c-3p mmu-miR-466n-5p mmu-miR-122-5p mmu-miR-124-3p mmu-miR-93-5p mmu-miR-3057-3p mmu-miR-9-5p mmu-miR-1264-3p mmu-miR-3090-5p mmu-miR-466b-3p mmu-miR-188-3p mmu-miR-1943-5p mmu-miR-200b-3p mmu-miR-17-5p mmu-miR-181a-5p mmu-miR-7b-5p
mmu-miR-223-3p mmu-miR-494-3p mmu-miR-3473c mmu-miR-143-3p mmu-miR-140-3p mmu-miR-669d-5p mmu-miR-466p-5p mmu-miR-3102-3p mmu-miR-17-3p mmu-miR-669o-3p mmu-miR-301b-3p mmu-miR-132-3p mmu-miR-29c-3p mmu-miR-27a-3p mmu-miR-434-3p mmu-miR-21a-5p mmu-miR-330-5p mmu-miR-210-3p mmu-miR-324-3p mmu-miR-5110 mmu-miR-298-5p mmu-miR-196b-5p mmu-miR-466n-3p mmu-miR-200a-3p mmu-miR-18b-5p
mmu-miR-16-5p mmu-miR-499-5p mmu-miR-687 mmu-miR-344e-3p mmu-miR-669f-3p mmu-miR-142a-5p mmu-miR-743b-3p mmu-miR-146b-5p mmu-miR-3085-3p mmu-miR-34b-3p mmu-miR-680 mmu-miR-466a-3p mmu-miR-34c-5p mmu-miR-146a-5p mmu-miR-758-3p mmu-miR-292a-5p mmu-miR-212-3p mmu-miR-503-5p mmu-miR-29b-3p mmu-miR-34b-5p mmu-miR-129-2-3p mmu-miR-125a-5p mmu-miR-335-3p mmu-miR-466d-5p mmu-miR-882
mmu-miR-495-3p mmu-miR-136-5p mmu-miR-466m-5p mmu-miR-15a-5p mmu-miR-200c-3p mmu-miR-7a-5p mmu-miR-2183 mmu-miR-31-5p mmu-miR-203-5p mmu-miR-124-5p mmu-let-7b-5p mmu-miR-34a-3p mmu-miR-1a-3p mmu-miR-20b-5p mmu-miR-20a-5p mmu-miR-362-5p mmu-miR-674-5p mmu-miR-3110-5p mmu-miR-1192 mmu-miR-24-3p mmu-miR-129-5p mmu-miR-3470b mmu-miR-216a-5p mmu-miR-126a-3p mmu-miR-3963
mmu-miR-106b-5p mmu-miR-875-3p mmu-miR-466d-3p mmu-miR-128-3p mmu-miR-410-3p mmu-miR-3473a mmu-miR-142a-3p mmu-miR-22-3p mmu-miR-205-5p mmu-miR-1950 mmu-miR-1897-5p mmu-miR-92a-3p mmu-miR-29a-3p mmu-miR-1892 mmu-miR-690 mmu-miR-5120 mmu-miR-26a-1-3p mmu-miR-326-3p mmu-miR-3064-5p mmu-miR-5101 mmu-miR-190a-5p mmu-miR-3087-3p mmu-miR-466i-3p mmu-miR-466k mmu-miR-466i-5p
mmu-miR-669m-3p mmu-miR-466p-3p mmu-miR-29b-1-5p mmu-miR-452-5p mmu-miR-219a-5p mmu-miR-139-5p mmu-miR-669c-3p mmu-miR-369-3p mmu-miR-344d-3p mmu-miR-3065-5p mmu-miR-466o-3p mmu-miR-1187 mmu-miR-144-3p mmu-miR-467f mmu-miR-19a-3p mmu-miR-450b-5p mmu-miR-452-3p mmu-miR-466j mmu-miR-760-5p mmu-miR-1948-3p

microRNA set: lung development (GO:0030324)
